# Thumb Deformity

Organism: Homo sapiens
Source: Rat Genome Database disease ontology annotations
Evidence codes: IAGP association of genotype and phenotype

Genes annotated directly (19):
- KLHL7 (kelch like family member 7): IAGP from ClinVar PMID:25741868
- PHACTR1 (phosphatase and actin regulator 1): IAGP from ClinVar PMID:25741868
- PTPN11 (protein tyrosine phosphatase non-receptor type 11): IAGP from ClinVar PMID:11992261
- ZBTB20 (zinc finger and BTB domain containing 20): IAGP from ClinVar
- CDH23 (cadherin related 23): IAGP from ClinVar PMID:18429043
- TRIO (trio Rho guanine nucleotide exchange factor): IAGP from ClinVar PMID:25741868
- ACVR1 (activin A receptor type 1): IAGP from ClinVar PMID:19085907
- DHCR7 (7-dehydrocholesterol reductase): IAGP from ClinVar PMID:12949967
- CREBBP (CREB binding lysine acetyltransferase): IAGP from ClinVar PMID:18414213; IAGP from ClinVar PMID:25741868
- TRRAP (transformation/transcription domain associated protein): IAGP from ClinVar PMID:25741868
- SETD5 (SET domain containing 5): IAGP from ClinVar
- KMT2A (lysine methyltransferase 2A): IAGP from ClinVar PMID:25741868
- ECEL1 (endothelin converting enzyme like 1): IAGP from ClinVar PMID:25741868
- SLC30A9 (solute carrier family 30 member 9): IAGP from ClinVar PMID:25741868
- LRP4 (LDL receptor related protein 4): IAGP from ClinVar PMID:25741868
- SIN3A (SIN3 transcription regulator family member A): IAGP from ClinVar PMID:25741868
- EFTUD2 (elongation factor Tu GTP binding domain containing 2): IAGP from ClinVar
- COL2A1 (collagen type II alpha 1 chain): IAGP from ClinVar PMID:15895462
- EP300 (EP300 lysine acetyltransferase): IAGP from ClinVar PMID:25741868; IAGP from ClinVar PMID:28492532

Identifier: DOID:9003748
Synonyms: thumb absent or hypoplastic; thumb hypoplastic
Parent terms: is a Hand Deformities
